ALPP
Homo sapiens, Harmonizome dataset DEPOD Substrates of Phosphatases

alkaline phosphatase, placental. The protein encoded by this gene is an alkaline phosphatase, a metalloenzyme that catalyzes the hydrolysis of phosphoric acid monoesters. It belongs to a multigene family composed of four alkaline phosphatase isoenzymes. The enzyme functions as a homodimer and has a catalytic site containing one magnesium and two zinc ions, which are required for its enzymatic function. The protein is primarily expressed in placental and endometrial tissue; however, strong ectopic expression has been detected in ovarian adenocarcinoma, serous cystadenocarcinoma, and other ovarian cancer cells. [provided by RefSeq, Jan 2015] (NCBI Entrez Gene Database, 250)

Link: http://www.koehn.embl.de/depod/showp.php?gene=ALPP
Set type: phosphatase
Association: substrate-phosphatase associations from curation of literature and protein informatics databases
Measurement: association by data aggregation

Genes (1):
GYS1
